Relations of Homo sapiens SLC41A3 in curated interaction databases, through Pathway Commons

SLC41A3 interacts with APP (BioGRID) [PMID 21244100, 21832049]; ATP2B4 (BioGRID) [PMID 33961781]; BDNF (IntAct) [PMID 32814053]; C4orf3 (IntAct/BioGRID) [PMID 32296183]; CCL3L1 (IntAct/BioGRID) [PMID 32296183]; CCL3L3 (IntAct/BioGRID) [PMID 32296183]; CCR2 (IntAct/BioGRID) [PMID 28298427]; CREB3 (IntAct/BioGRID) [PMID 21516116]; GAPDH (IntAct) [PMID 32814053]; GPR37 (IntAct/BioGRID) [PMID 28298427]; HNRNPL (BioGRID) [PMID 28611215]; HTR3A (IntAct/BioGRID) [PMID 28514442, 33961781]; IGFBP5 (IntAct/BioGRID) [PMID 32296183]; MAPK6 (IntAct/BioGRID) [PMID 21900206]; NHERF4 (IntAct/BioGRID) [PMID 25416956]; NMUR2 (IntAct/BioGRID) [PMID 28514442]; NPSR1 (IntAct/BioGRID) [PMID 28298427]; OR13J1 (BioGRID) [PMID 33961781]; OR1D4 (BioGRID) [PMID 33961781]; OTULINL (BioGRID) [PMID 31056421]; PLP1 (IntAct/BioGRID) [PMID 32296183]; REL (IntAct/BioGRID) [PMID 25416956]; RPN1 (BioGRID) [PMID 34079125]; SLC12A6 (BioGRID) [PMID 33961781]; SLC12A9 (BioGRID) [PMID 33961781].
SLC41A3 interacts with SLC17A2 (IntAct/BioGRID) [PMID 28514442]; SLC4A2 (BioGRID) [PMID 33961781]; SMCO4 (IntAct/BioGRID) [PMID 32296183]; SMO (IntAct/BioGRID) [PMID 28298427]; SUFU (IntAct/BioGRID) [PMID 32296183]; TMBIM6 (IntAct/BioGRID) [PMID 32296183]; TMEM63A (BioGRID) [PMID 33961781]; TRIM67 (BioGRID) [PMID 36215168]; TSPO2 (IntAct/BioGRID) [PMID 32296183]; ZACN (IntAct/BioGRID) [PMID 26186194, 28514442, 33961781]; ZDHHC12 (BioGRID) [PMID 33961781].